PIP2(18:2(9Z,12Z)/20:1(11Z))
Homo sapiens, Harmonizome dataset HMDB Metabolites of Enzymes

Link: http://www.hmdb.ca/metabolites/HMDB10104
Set type: metabolite
Association: protein-metabolite associations by manual literature curation
Measurement: association by literature curation

Genes (80):
ACAP1 ASAP1 ATP10A ATP10B ATP10D ATP11A ATP11B ATP11C ATP8A1 ATP8A2 ATP8B1 ATP8B2 ATP8B3 ATP8B4 ATP9A CAVIN2 INPP5D INPPL1 PIGA PIGB PIGC PIGF PIGG PIGH PIGL
PIGM PIGN PIGO PIGQ PIGS PIGT PIGU PIGV PIGW PIGX PIGY PIGZ PIK3C3 PIK3CA PIK3CB PIK3CD PIK3CG PIP4P1 PIP4P2 PISD PITPNA PITPNB PITPNC1 PITPNM1 PITPNM2
PITPNM3 PLA1A PLCB1 PLCB2 PLCB3 PLCB4 PLCD1 PLCD3 PLCD4 PLCE1 PLCG1 PLCG2 PLCH1 PLCH2 PLCXD1 PLCXD2 PLCXD3 PLCZ1 PLEKHA8 PLSCR1 PLSCR2 PLSCR3 PLSCR4 PLSCR5 PLTP
PREX1 PTDSS1 PTDSS2 PTEN TPTE2
